Organism: Homo sapiens
Source: Probes & Drugs

Targets (3):
- FDPS (farnesyl diphosphate synthase): biochemical pActivity 7.13
- BTN3A1 (butyrophilin subfamily 3 member A1): biochemical pActivity 7.1
- PDE3A (phosphodiesterase 3A): biochemical pActivity 5.15

Compound: RISEDRONIC ACID
